# Smoldering myeloma

Organism: Homo sapiens
Source: DisGeNET, all sources
Class: Neoplastic Process

Score below 0.1, mostly text-mined (41):
MYOM2, IL1B, SDC1, CD38, CDKN2A, IL6, ALB, B2M, CCND1, CASP1, CCND3, CDKN1A, CDKN2B, CDKN2C, CDKN3, DAPK1, FGF2, CCN1, IL6R, CXCL8, KIT, LAG3, LY9, MGMT, MYC,
CX3CL1, TIMP3, TP53, VEGFA, MSC, SMR3B, PTP4A3, RASSF1, CARD8, B3GAT1, CD274, SLC12A9, IL21, MIR4741, MIR4633, H3P10

UMLS: C1531608
